Disease: CREST Syndrome
Species: Homo sapiens
Database: DisGeNET, all sources
UMLS: C0206138
Class: Disease or Syndrome

Score 0.3 or more (6):
HLA-DRB1, CAV1, CCR6, CCN2, IRF5, KIAA0319L

Score below 0.1, mostly text-mined (53):
FAS, IL6, SOX10, ACR, ACTB, ACVRL1, CCND1, C1QB, C1QC, CD22, CD86, CHI3L1, CCR1, CTSV, GADD45A, EGFR, FCGR3A, FCGR3B, FYN, GRB10, HLA-B, HMGB1, HOXC8, DNAJB1, IRF8,
IFI16, IL2, CXCL8, IL10, IL13, CXCL10, JAK2, MITF, MRC1, NOS1, NOS2, PAH, CCL4, CCL18, SOX5, SSB, TAP1, TAP2, TGFB1, TIMP1, TNF, HSP90B2P, TTR, VIM, RABEP1,
SS18L1, IL21R, RXFP1
